Organism: Gallus gallus
Source: Gene Ontology annotations
Aspect: biological process
Evidence codes: IBA biological aspect of ancestor; IEA electronic annotation; IMP mutant phenotype; ISS sequence or structural similarity

Genes annotated directly (4):
- CDH1 (cadherin 1): involved in, IEA
- PODXL (podocalyxin like): involved in, IBA; ISS
- NF2 (neurofibromin 2): involved in, IEA
- JAG1 (jagged canonical Notch ligand 1): involved in, IEA

Shown not to apply (1):
- TGFBR2 (transforming growth factor beta receptor 2): involved in, IMP PMID:11500982

Further genes annotated to more specific terms (65):
- A0A8V0YHD2
- A0A8V0YZH6
- ADIPOQ (adiponectin, C1Q and collagen domain containing)
- AKNA (AT-hook transcription factor)
- ANXA1 (annexin A1)
- APOA1 (apolipoprotein AI)
- ARG2 (arginase 2)
- ASCL2 (achaete-scute family bHLH transcription factor 2)
- ASS1 (argininosuccinate synthase 1)
- BMP2 (bone morphogenetic protein 2)
- BMP4 (bone morphogenetic protein 4)
- BMP6 (bone morphogenetic protein 6)
- C1QTNF1 (C1q and TNF related 1)
- CBL (Cbl proto-oncogene)
- CBLB (Cbl proto-oncogene B)
- CD9 (CD9 molecule)
- CDH2 (cadherin 2)
- CDH7 (cadherin 7)
- CEBPB (CCAAT/enhancer binding protein beta)
- CRTAM (cytotoxic and regulatory T-cell molecule)
- CSK (C-terminal Src kinase)
- DLG5 (discs large MAGUK scaffold protein 5)
- DUSP3 (dual specificity phosphatase 3)
- EPCAM (epithelial cell adhesion molecule)
- FOXJ1 (forkhead box J1)
- FYN (FYN proto-oncogene, Src family tyrosine kinase)
- GLI3 (GLI family zinc finger 3)
- GLMN (glomulin, FKBP associated protein)
- GPNMB (glycoprotein nmb)
- IHH (indian hedgehog)
- IL10 (interleukin 10)
- IRF1 (interferon regulatory factor 1)
- JAK3 (Janus kinase 3)
- LAG3 (lymphocyte activating 3)
- LAPTM5 (lysosomal protein transmembrane 5)
- LGALS3 (galectin 3)
- LOXL3 (lysyl oxidase like 3)
- NEXMIF (neurite extension and migration factor)
- NOTCH1 (notch 1)
- PAG1 (phosphoprotein membrane anchor with glycosphingolipid microdomains 1)
- PPARA (peroxisome proliferator activated receptor alpha)
- PPM1F (protein phosphatase, Mg2+/Mn2+ dependent 1F)
- PRKAR1A (protein kinase cAMP-dependent type I regulatory subunit alpha)
- PTPN22 (protein tyrosine phosphatase non-receptor type 22)
- RC3H1 (ring finger and CCCH-type domains 1)
- RC3H2 (ring finger and CCCH-type domains 2)
- RGCC (regulator of cell cycle)
- RIPOR2 (RHO family interacting cell polarization regulator 2)
- RUNX3 (runt related transcription factor 3)
- SCRIB (scribble planar cell polarity protein)
- SDC4 (syndecan 4)
- SH2B3 (SH2B adaptor protein 3)
- SOX9 (SRY-box 9)
- SWAP70 (switching B cell complex subunit SWAP70)
- TBX21 (T-box transcription factor 21)
- TMEM131L (transmembrane 131 like)
- TNFRSF21 (TNF receptor superfamily member 21)
- TRPV4 (transient receptor potential cation channel subfamily V member 4)
- UFL1 (UFM1 specific ligase 1)
- VSIR (V-set immunoregulatory receptor)
- VTCN1 (V-set domain containing T cell activation inhibitor 1)
- WNK1 (WNK lysine deficient protein kinase 1)
- ZBTB7B (zinc finger and BTB domain containing 7B)
- ZC3H12A (zinc finger CCCH-type containing 12A)
- ZNF703 (zinc finger protein 703)

GO term: negative regulation of cell-cell adhesion
Any process that stops, prevents or reduces the rate or extent of cell adhesion to another cell.
Identifier: GO:0022408
Synonyms: down regulation of cell-cell adhesion; down-regulation of cell-cell adhesion; downregulation of cell-cell adhesion
Parent terms: is a negative regulation of cell adhesion; is a regulation of cell-cell adhesion
Regulates: negatively regulates cell-cell adhesion
Child terms with annotated genes: negative regulation of cell-cell adhesion mediated by integrin (2); negative regulation of homotypic cell-cell adhesion (4); negative regulation of heterotypic cell-cell adhesion (5); negative regulation of calcium-independent cell-cell adhesion (1); delamination (5); negative regulation of leukocyte cell-cell adhesion (45); negative regulation of cell-cell adhesion mediated by cadherin (6)
